# positive regulation of fat cell proliferation

Organism: Bos taurus
Source: Gene Ontology annotations
Aspect: biological process
Evidence codes: IEA electronic annotation

Any process that activates or increases the rate or extent of fat cell proliferation.

Genes annotated directly (1):
- PID1 (phosphotyrosine interaction domain containing 1): involved in, IEA

Further genes annotated to more specific terms (1):
- VSTM2A (V-set and transmembrane domain containing 2A)

Identifier: GO:0070346
Synonyms: positive regulation of adipocyte proliferation; positive regulation of adipose cell proliferation; up regulation of fat cell proliferation; up-regulation of fat cell proliferation; upregulation of fat cell proliferation
Parent terms: is a positive regulation of cell population proliferation; is a regulation of fat cell proliferation
Regulates: positively regulates fat cell proliferation
Child terms with annotated genes: positive regulation of white fat cell proliferation (1)
